GO term: valine transport
Species: Homo sapiens
Database: Gene Ontology annotations
Description: The directed movement of valine, 2-amino-3-methylbutanoic acid, into, out of or within a cell, or between cells, by means of some agent such as a transporter or pore.
Identifier: GO:0015829
Parent terms: is a branched-chain amino acid transport; is a neutral amino acid transport
Child terms with annotated genes: L-valine transmembrane transport (1)
Aspect: biological process
Evidence codes: IDA direct assay; IEA electronic annotation; ISS sequence or structural similarity

Genes annotated directly (3):
- SLC3A2 (solute carrier family 3 member 2): involved in, IDA PMID:11557028
- SLC7A5 (solute carrier family 7 member 5): involved in, IDA PMID:11557028; IEA
- SLC7A8 (solute carrier family 7 member 8): involved in, ISS (part of choroid plexus epithelial cell); IEA

Further genes annotated to more specific terms (1):
SLC43A1
